# type I terminal bouton (GO:0061174)

Organism: Drosophila melanogaster
Source: FlyEnrichr library GO Cellular Component 2018
Set type: genes annotated to a Gene Ontology cellular component

Genes (18):
Alk, Nrx-1, pum, Atg8a, cpx, Fas2, par-1, dlg1, Synj, Lrrk, Pldn, EndoA, Fak, Abp1, jeb, CASK, Csp, DCTN1-p150
